Organism: Caenorhabditis elegans
Source: ChIP-Atlas target genes
Method: ChIP-seq peaks within 1 kb of the transcription start site, averaged over public experiments; at most 1,000 genes are listed

Genes ranked by mean peak score (1000):
set-16, drr-2, aakg-5, ZK1053.2, C53C11.4, lin-36, Y53G8AM.2, C26H9A.3, Y53G8AM.8, Y105C5A.1272, Y105C5A.1268, tasp-1, rnf-113, K01G5.10, mog-4, C55C3.8, maph-1.2, F28H1.5, tag-340, nhl-2, tub-2, Y71G12A.5, his-37, C50F4.6, Y18D10A.4,
K08D8.6, K08D8.1, Y51B9A.5, unc-82, frm-5.2, wrt-5, pcn-1, F52E10.4, egg-4, T21E3.2, T20F5.7, ftt-2, maph-1.3, C36A4.4, W05H12.4, C01A2.1, smgl-2, Y37E11AM.2, epg-9, Y53F4B.7, spat-2, mecr-2, gei-8, K08F11.1, rps-28,
Y41D4B.4, rab-18, par-2, kbp-4, skpt-1, F48E8.8, ztf-7, wee-1.3, Y53C12A.6, Y53C12A.11, citk-1, F39E9.14, trap-3, sec-61.B, Y62E10A.3, F59A6.11, K11D2.4, hsp-60, Y22D7AL.10, Y73F8A.14, vps-37, vps-32.1, icd-1, C56C10.7, klp-7,
vps-25, B0511.11, atfs-1, cpg-2, mai-2, B0546.4, C31E10.6, C31E10.5, usp-39, nep-18, pfs-2, agl-1, col-52, trf-2, srh-246, chmp-7, T24B8.7, M162.15, snpc-3.4, ZC204.13, imb-3, zip-2, AH10.2, rpa-2, hmg-1.2,
rpl-5, col-38, T22C1.11, F19B10.1, nhr-247, mrpl-45, Y119D3B.12, lgg-1, srx-93, algn-7, cct-8, Y55F3AR.2, ppm-2, vhp-1, maa-1, C18D11.3, thoc-7, his-65, his-57, his-47, C37C3.9, C37C3.2, C37C3.18, dnc-3, jun-1,
C16D2.1, F57G12.1, hpo-29, npp-19, ubc-6, aka-1, his-66, his-58, zyx-1, cyp-31A2, T25D1.3, clec-9, F16G10.9, mcm-4, Y53F4B.26, Y39G10AR.32, eif-3.I, abtm-1, Y43F8B.2, set-21, rpl-7A, lin-46, R186.8, R186.3, mrpl-28,
mtm-3, F47D12.9, sre-40, ZC262.4, zfp-3, mif-4, let-70, klc-1, ipla-6, atg-7, M02F4.2, ddo-1, cup-14, ndub-8, his-48, pck-2, hlh-11, nduf-9, Y53G8AL.4, Y80D4G.2, rab-14, nipi-3, czw-1, F20D12.12, F13H8.2,
F43G6.16, cku-80, R07E5.7, cdk-11.2, slc-36.1, klp-19, snt-5, unc-14, tbb-1, rib-2, sre-47, acs-13, Y65B4BL.6, Y48C3A.20, M70.1, dpy-23, fil-1, T01C3.3, frm-10, nhr-87, nhr-146, epn-1, Y62H9A.7, Y54B9A.1, lgg-2,
grif-1, Y54G11A.2, arp-1, F58D5.5, cebp-1, fog-1, eif-3.H, C41D11.3, Y57G11C.5, ints-8, sgo-1, Y57G11C.8, npp-8, T28B8.1, C43G2.3, nefr-1, sep-1, rpl-13A, lias-1, daf-14, ntl-11, gei-4, smo-1, K12C11.7, K05C4.4,
epg-6, eef-1G, ctf-4, nbet-1, Y59E9AL.36, Y8A9A.2, Y105C5A.1, ntl-2.1, iff-2, F54C9.14, atg-3, Y55F3AM.9, nep-26, mdt-22, clpp-1, lin-23, din-1, top-2, npp-3, lig-4, akap-17A, clk-2, C07H6.2, rps-15A, polh-1,
F53A3.7, madf-9, F09E10.1, kin-1, C15C6.3, oga-1, ZC443.3, ZC443.2, Y75B12B.1, R11A5.6, his-9, his-26, his-25, his-14, his-13, his-10, spn-4, spe-39, mek-5, C37A2.8, spcs-2, mrg-1, eif-2Bbeta, Y47H9C.8, W03F9.1,
siah-1, pqn-51, K11D12.14, rpl-37A, bop-1, ztf-17, ida-1, ZC334.12, Y20F4.8, ugt-12, T19H12.2, nmy-2, his-68, his-67, alg-5, T22C1.1, imp-2, enpl-1, rga-3, K09H11.9, gpap-1, scpr-1, unc-108, epg-8, mel-32,
lgc-26, zwl-1, puf-3, dot-1.1, afmd-2, mix-1, R06F6.12, rab-7, mex-1, W03C9.5, crh-1, ZK1248.17, H41C03.3, nhr-163, his-62, his-61, col-181, vha-18, pos-1, rpt-3, sld-2, larp-5, cpg-1, wts-1, T20F10.2,
F02E9.5, sas-6, Y45F10D.7, gar-2, Y39G8B.2, immp-1, gbf-1, glp-4, set-26, tsr-2, rab-5, nmat-2, mig-38, epg-7, F40F11.3, snb-1, hgap-2, bet-2, rbmx-2, C30B5.2, bub-3, Y54G9A.7, C36E6.2, orc-1, dhs-11,
C06B3.6, F55C5.17, chd-7, isw-1, sec-15, C28G1.2, oef-1, klp-18, cogc-2, cdd-2, tin-9.2, exos-4.1, dli-1, abhd-5.2, smc-4, F35G12.7, ZK643.5, ZK643.2, W04B5.5, W04B5.3, C55A6.10, C55A6.1, asp-19, rbpl-1, puf-11,
Y41E3.13, rme-1, mcm-2, clec-223, pisy-1, sym-4, wapl-1, htz-1, plrg-1, akt-2, wbp-4, F56G4.6, W05F2.6, W05F2.3, fbxa-75, R13A5.7, twf-2, F07H5.13, snr-6, Y49E10.16, rpl-35, spe-15, rpn-11, cnk-1, K07D4.2,
zipt-11, rpa-4, kin-35, rps-20, ekl-4, fahd-1, ZK688.5, mrps-16, ilcr-2, rfc-4, eef-1A.1, eef-1A.2, Y1A5A.1, C36E8.6, T13G4.4, wdr-46, rsa-2, col-72, myrf-1, zfh-2, unc-85, lin-40, T26E3.4, mcm-3AP, let-526,
F48C1.3, ran-1, gcn-1, dkc-1, W01A11.1, rps-15, F36A2.9, nars-1, ttc-4, cdc-14, C17G10.13, C17G10.1, gcn-2, Y81G3A.1, mom-1, lev-9, gcy-28, allo-1, tos-1, eif-3.G, cdk-7, txdc-9, popl-1, mrps-17, lsm-6,
rps-10, tmem-39, pgk-1, hcp-4, cdl-1, rsp-7, lact-3, snu-13, trpp-9, cec-1, rgs-8.2, rgs-8.1, rif-1.1, F11E6.10, Y50D4A.5, Y50D4A.1, air-2, B0207.6, lin-7, Y54G11A.9, Y54G11A.17, elof-1, met-1, C43E11.12, cbp-1,
rec-8, mex-5, egl-30, C53H9.4, urm-1, taf-11.3, col-85, eif-3.J, dhhc-9, T21B10.3, rpl-10a, Y71F9AL.9, mesp-1, acdh-13, fem-1, drp-1, fbxa-90, efl-1, C06A6.2, hat-1, M03C11.3, ubxn-3, mnk-1, mdt-26, ift-43,
fut-3, C18B12.4, lpd-6, dscc-1, hpo-11, snf-10, scpl-3, rsa-1, clec-87, mlc-5, hip-1, atg-18, mcrs-1, atp-1, let-630, hcp-6, C04A11.5, pqn-87, sms-2, arr-1, rps-24, T07A9.14, dph-3, dcaf-1, sec-61.G,
F32D8.7, F32D8.13, B0286.1, F56C9.10, C06B3.7, srh-71, ska-3, rps-12, T10D4.6, clc-23, dpy-27, atm-1, eelo-1, F56C11.3, nfki-1, atg-9, F13C5.2, F25H9.7, ppcd-1, K04F10.7, rbx-1, ZK287.7, Y53F4B.9, Y53F4B.11, ZC262.7,
wht-3, har-1, usp-48, F30A10.9, sna-2, T13F2.6, eif-2A, zip-4, nol-58, eef-2, clsp-1, mdt-1.2, Y61B8B.3, F33H12.1, tag-281, tag-280, rpl-11.2, his-41, smn-1, klp-16, Y23H5B.3, sec-61.A, rps-18, ife-3, B0348.10,
M70.5, C33A11.2, B0284.3, cmtr-1, eor-2, Y24D9A.6, coel-1, rgr-1, kin-19, gpr-2, sly-1, sip-1, ZK622.4, B0250.7, T04D3.8, T10B5.3, meic-1, dyci-1, pqn-20, rplp-2.1, etfm-1, nog-1, T07A9.15, C03H5.5, C03H5.3,
lin-49, disl-2, T24G10.2, C34D4.4, ubxn-6, ubql-1, pdi-3, eif-1.A, H06H21.37, egl-17, thoc-3, spd-2, F32H2.10, malt-1, ceh-38, did-2, etfb-1, F07E5.5, dpy-22, mcm-3, nssp-71, rpl-12, lin-54, Y57G11C.1130, T02E1.2,
fbxa-111, F22D3.4, F38A1.8, cdgs-1, F53H1.3, pqn-53, nxf-1, C15H11.11, C01G8.1, frm-7, egl-4, hcp-1, R08C7.11, nhr-48, ari-1.4, cct-5, atf-7, F25F2.1, gldi-8, ile-1, cye-1, lron-10, hpr-9, drap-1, puf-9,
atat-2, npp-2, mei-1, pcaf-1, kin-20, T26A8.4, pdtf-1, F43G6.8, ndk-1, cert-1, nhr-49, K01A12.3, eel-1, glel-1, pifk-1A, Y43F8B.20, xpo-2, nol-14, epc-1, aak-2, Y111B2A.12, tatn-1, clec-104, ciao-1, B0205.9,
ubl-5, klp-15, slrp-1, mrps-18B, prp-9, hsp-3, C15H9.5, Y32B12B.2, Y32B12B.1, snpc-3.2, ego-1, F26A3.4, Y56A3A.33, B0250.5, Y39B6A.43, fat-6, cyp-43A1, tyr-3, nmt-1, hint-1, F21C3.7, ints-5, kvs-3, sec-31, cbd-1,
npl-4.1, tbc-14, phf-10, nhr-15, grld-1, cox-6C, his-60, his-59, ZK637.4, ZK637.14, fust-1, his-44, his-43, his-16, his-15, his-12, his-11, dpsm-1, jmjd-2, rpl-10L, ints-11, cpsf-1, zip-11, Y87G2A.18, Y87G2A.1,
prcc-1, gpb-1, F44E5.17, C39E9.12, riok-1, W09C5.12, vps-39, C01C4.3, str-52, srbc-20, C09E7.7, hrpu-1, egl-10, spin-4, rsp-3, mbk-1, eat-16, fbxl-4, pdi-6, xnp-1, pde-6, nola-3, Y95B8A.6, F59E12.6, F59E12.15,
taf-10, K03B4.2, F16G10.6, rps-16, mut-15, fib-1, ubq-1, rpn-6.1, npl-4.2, eif-3.L, F57B9.1, srpa-72, F08D12.12, F17H10.1, snf-7, rps-19, hsr-9, ccch-1, ttr-54, ttc-7, tsp-12, pigs-1, nurf-1, idi-1, grp-1,
ddp-1, copg-1, K06H7.7, W08A12.2, K02D10.3, K02D10.1, ugt-24, puf-5, C49A9.6, nasp-2, klp-6, lin-59, cnt-1, rpl-18A, nth-1, mcm-5, cyc-2.1, Y17G9B.5, lin-28, lin-15B, H17B01.2, pek-1, dos-1, umps-1, F54F2.6,
pqn-39, mrps-28, pie-1, nonu-1, F26A1.1, pcf-11, C34C12.8, nstp-10, his-35, ehbp-1, casc-3, C28A5.6, pbs-7, F39H11.1, rpb-12, daf-10, aly-2, M02B1.3, cdc-37, W08F4.3, dpy-30, tag-124, pqn-21, E02H1.1, haf-9,
rbg-2, Y65A5A.1, T22C1.12, C50B6.3, saps-1, raga-1, nhr-8, mrps-24, mrpl-1, emc-6, snpc-3.1, puf-7, C04C11.25, rpt-5, rad-8, F21C10.10, drr-1, R119.5, ndua-7, E01B7.2, C06H5.8, F16B12.6, phf-15, srh-104, ZC434.4,
gmn-1, ceh-92, Y75B8A.18, Y66D12A.6, psf-3, brc-1, cnb-1, F55C10.5, ubr-5, F29D10.1, vps-33.2, dnj-8, uri-1, unc-33, mdt-18, F53B2.8, cpn-3, spr-1, snap-1, gid-8, daf-2, ruvb-1, rpl-22, ify-1, algn-10,
npp-16, ndab-1, ZK1290.5, tag-325, acy-1, twk-10, spp-26, tcab-1, apg-1, ave-1, Y82E9BR.19, M01G5.1, ZK822.9, rpl-29, rpb-10, moag-4, ttc-5, Y20F4.4, B0513.4, mfsd-13.1, imb-1, tmed-10, sor-3, enu-3.1, smrd-1,
lin-14, sre-23, simr-1, aakb-2, Y47D3A.14, Y19D10A.4, C06A5.3, C01B4.7, sod-1, miz-1, panl-3, ostd-1, arl-5, E02C12.12, sftb-2, W03F9.2, mbf-1, nse-4, spe-48, rbm-42, grwd-1, spgt-1, hsp-6, C37H5.5, ufbp-1,
fbxc-19, fbxa-3, C52B9.4, scm-1, par-3, puf-6, cyb-2.2, W06H8.6, srh-2, nhr-256, mrpl-48, pdl-1, nhr-1, F55H12.7, toe-1, nuaf-5, F09F7.6, eelo-2, W04C9.4, fkb-7, ccar-1, B0511.12, T26G10.1, nhr-119, Y105E8A.14,
lin-13, natb-1, abhd-12, aat-3, ntl-3, mif-1, rps-23, dpm-3, unc-132, Y47H10A.4, phip-1, cids-2, ZK632.11, ZK632.10, K10B3.5, jtr-1, Y77E11A.7, R166.2, nas-10, F47B8.3, otub-2, vamp-8, myrf-2, hil-4, C09E9.1,
fau-1, rpl-39, C26F1.3, pole-4, nsun-5, metl-2, ppat-1, swsn-3, F18A11.5, Y71H2AM.6, rpn-13, let-767, skih-2, coa-5, car-1, F01G4.4, icln-1, cpna-3, znf-706, cfim-2, usp-4, C02D5.2, sqrd-1, H05C05.2, men-1

Factor: zhp-3 (Zip homologous protein 3)
